Phenotype: resistance to chemicals: decreased ((S)-lactic acid)
Species: Saccharomyces cerevisiae S288C
Database: Saccharomyces Genome Database phenotype annotations
Parent terms: is a resistance to chemicals: decreased

Genes whose perturbation gives this phenotype (1):
- CCT7 (chaperonin-containing T-complex subunit CCT7): reduction of function, classical genetics PMID:34047865
